distal tubule morphogenesis
Rattus norvegicus, Gene Ontology annotations

The process in which the anatomical structures of a distal tubule are generated and organized. The distal tubule is a nephron tubule that begins at the macula densa and extends to the connecting tubule.

Identifier: GO:0072156
Parent terms: is a nephron tubule morphogenesis; part of distal tubule development
Child terms with annotated genes: metanephric distal tubule morphogenesis (1)
Aspect: biological process
Evidence codes: IEA electronic annotation; ISO sequence orthology; ISS sequence or structural similarity

Genes annotated directly (2):
- Klhl3 (kelch-like family member 3): involved in, ISS; ISO
- Wnk4 (WNK lysine deficient protein kinase 4): involved in, ISS; IEA; ISO

Further genes annotated to more specific terms (1):
Pkd1
